Vascular hamartomas and non-neoplastic nevi
Homo sapiens, Enrichr library PheWeb 2019

Set type: genes mapped to variants associated with a trait
Resource: http://pheweb.sph.umich.edu/

Genes (15):
TSEN15 HDAC11 TENM2 KDM8 SELENOK GPR50 NRIP1 UBE2NL KATNAL1 MTDH SLITRK2 B4GALNT4 RAP1GAP2 QSER1 KCNH1
